Organism: Homo sapiens
Source: Harmonizome dataset Pathway Commons Protein-Protein Interactions
Set type: interacting protein
Association: protein-protein associations from low-throughput or high-throughput protein-protein interaction data
Measurement: association by data aggregation

Genes (67):
- UBE2Z (ubiquitin conjugating enzyme E2 Z)
- MYBBP1A (MYB binding protein 1a)
- CACYBP (calcyclin binding protein)
- CEP97 (centrosomal protein 97)
- BIRC6 (baculoviral IAP repeat containing 6)
- RSU1 (Ras suppressor protein 1)
- CYFIP2 (cytoplasmic FMR1 interacting protein 2)
- USP9X (ubiquitin specific peptidase 9 X-linked)
- NRG1 (neuregulin 1)
- TRIM8 (tripartite motif containing 8)
- UBC (ubiquitin C)
- MTCL2 (microtubule crosslinking factor 2)
- UBE2K (ubiquitin conjugating enzyme E2 K)
- UBE2D3 (ubiquitin conjugating enzyme E2 D3)
- SKP2 (S-phase kinase associated protein 2)
- ERBB4 (erb-b2 receptor tyrosine kinase 4)
- CARM1 (coactivator associated arginine methyltransferase 1)
- H3-3A (H3.3 histone A)
- TUBG1 (tubulin gamma 1)
- BAG2 (BAG cochaperone 2)
- APP (amyloid beta precursor protein)
- PPP2CB (protein phosphatase 2 catalytic subunit beta)
- TADA2A (transcriptional adaptor 2A)
- USP7 (ubiquitin specific peptidase 7)
- ADRB2 (adrenoceptor beta 2)
- C1QBP (complement C1q binding protein)
- YWHAZ (tyrosine 3-monooxygenase/tryptophan 5-monooxygenase activation protein zeta)
- FKBP4 (FKBP prolyl isomerase 4)
- FKBP5 (FKBP prolyl isomerase 5)
- PNMA1 (PNMA family member 1)
- PPP2CA (protein phosphatase 2 catalytic subunit alpha)
- PPP2R5A (protein phosphatase 2 regulatory subunit B'alpha)
- AIP (AHR interacting HSP90 co-chaperone)
- ELAVL1 (ELAV like RNA binding protein 1)
- ERBB3 (erb-b2 receptor tyrosine kinase 3)
- SMARCA4 (SWI/SNF related BAF chromatin remodeling complex subunit ATPase 4)
- PRKCI (protein kinase C iota)
- ERBB2 (erb-b2 receptor tyrosine kinase 2)
- MNAT1 (MNAT1 component of CDK activating kinase)
- SUGT1 (SGT1 assembly cochaperone of MIS12 kinetochore complex)
- MARK2 (microtubule affinity regulating kinase 2)
- VAPA (VAMP associated protein A)
- RFC4 (replication factor C subunit 4)
- TUBA1A (tubulin alpha 1a)
- MARK4 (microtubule affinity regulating kinase 4)
- DOCK7 (dedicator of cytokinesis 7)
- CDC42 (cell division cycle 42)
- LEPR (leptin receptor)
- PNMA2 (PNMA family member 2)
- KCTD20 (potassium channel tetramerization domain containing 20)
- TSG101 (tumor susceptibility 101)
- TTC1 (tetratricopeptide repeat domain 1)
- VAPB (VAMP associated protein B and C)
- TRIM32 (tripartite motif containing 32)
- PRKN (parkin RBR E3 ubiquitin protein ligase)
- USP8 (ubiquitin specific peptidase 8)
- DYNLL1 (dynein light chain LC8-type 1)
- MYO18A (myosin XVIIIA)
- CYFIP1 (cytoplasmic FMR1 interacting protein 1)
- RNF166 (ring finger protein 166)
- ARHGEF2 (Rho/Rac guanine nucleotide exchange factor 2)
- LRRC40 (leucine rich repeat containing 40)
- YWHAH (tyrosine 3-monooxygenase/tryptophan 5-monooxygenase activation protein eta)
- UBE2U (ubiquitin conjugating enzyme E2 U)
- PPP2R5E (protein phosphatase 2 regulatory subunit B'epsilon)
- HSPA4L (heat shock protein family A (Hsp70) member 4 like)
- PPP2R1A (protein phosphatase 2 scaffold subunit Aalpha)

Gene set: RNF41
ring finger protein 41, E3 ubiquitin protein ligase. This gene encodes an E3 ubiquitin ligase. The encoded protein plays a role in type 1 cytokine receptor signaling by controlling the balance between JAK2-associated cytokine receptor degradation and ectodomain shedding. Alternative splicing results in multiple transcript variants. [provided by RefSeq, Jun 2011] (NCBI Entrez Gene Database, 10193)
Link: http://www.ncbi.nlm.nih.gov/gene/10193
